GO term: T-helper 17 cell differentiation
Species: Sus scrofa
Database: Gene Ontology annotations
Description: The process in which a relatively unspecialized T cell acquires the specialized features of a T-helper 17 (Th17) cell. A Th17 cell is a CD4-positive, alpha-beta T cell with the phenotype RORgamma-t-positive that produces IL-17.
Identifier: GO:0072539
Parent terms: is a alpha-beta T cell activation involved in immune response; is a T cell differentiation involved in immune response; is a T-helper cell differentiation; part of T-helper 17 type immune response
Child terms with annotated genes: T-helper 17 cell lineage commitment (7)
Aspect: biological process
Evidence codes: IEA electronic annotation

Genes annotated directly (3):
- BATF (basic leucine zipper ATF-like transcription factor): involved in, IEA
- ENTPD7 (ectonucleoside triphosphate diphosphohydrolase 7): involved in, IEA
- NFKBIZ (NFKB inhibitor zeta): involved in, IEA

Further genes annotated to more specific terms (6):
- IRF4 (interferon regulatory factor 4)
- IL6 (interleukin 6)
- LY9 (lymphocyte antigen 9)
- SLAMF6 (SLAM family member 6)
- STAT3 (signal transducer and activator of transcription 3)
- IL6R (interleukin 6 receptor)
